Gene list: PMC3728595-srep02327-s1.pdf-1623-MAPK13 RFX3 MAPK13
Species: Homo sapiens
Database: Enrichr library Rummagene kinases
Study: PMC3728595
Set type: gene sets mined from supplementary tables of open-access papers
Resource: https://rummagene.com/

Genes (49):
ADAM9 BBOF1 CARD6 CD2 CDKL5 CORO1C CPM CSPP1 ENTPD7 FBL FCGR2A FCGR2B FCGR2C FER FGD4 GCNT2 GCSAM GNAL GPM6B GPR141 HARS1 KRT18 LCORL LETM2 LRP12
LY75 LY75-CD302 LY9 MOB3B MUC20 NEDD4L P2RX7 PRKAG2 RBMS2 RBPMS RHOH RPS12 RTL5 SESTD1 SLC24A4 SLC25A16 SLC35A1 SLC35B4 SPECC1 ST14 TFEC YWHAE ZNF608 ZNF880
